Organism: Xenopus tropicalis
Source: Alliance of Genome Resources disease annotations
Evidence codes: IEA electronic annotation

Associated genes (1):
- dhtkd1 (dehydrogenase E1 and transketolase domain containing 1): implicated via orthology, IEA based on DHTKD1 (Hsa), Dhtkd1 (Mmu)

Disease: 2-aminoadipic 2-oxoadipic aciduria
An amino acid metabolic disorder characterized by defects in L-lysine degradation resulting in variable neurological symptoms but in many cases patients are asymptomatic that has material basis in homozygous or compound heterozygous mutation in the DHTKD1 gene on chromosome 10p14.
Identifier: DOID:0111453
Synonyms: 2-ketoadipic aciduria; AAKAD; alpha-aminoadipic aciduria; alpha-aminoadipic and alpha-ketoadipic aciduria; aminoadipic aciduria; AMOXAD
Parent terms: is a autosomal recessive disease; is a amino acid metabolic disorder
